Organism: Mus musculus (genes given as human orthologs)
Source: Harmonizome dataset Allen Brain Atlas Adult Mouse Brain Tissue Gene Expression Profiles
Set type: tissue
Association: gene-tissue associations by differential expression of gene across tissues
Measurement: gene expression by in situ hybridization

High expression (641):
SERINC4 ADAM21 MOSPD2 ANKRD2 TLR9 SELP DAPL1 IL27RA IBA57 HOGA1 ZNF519 ADCY7 PSPN RNF224 GPR50 CLEC4G ORMDL1 SYPL2 AP1G2 ZBTB5 SLC16A5 UBL4B PMCH DAB2 CCL24
AFP DARS2 RAB39B NENF ITPRID1 WTIP MSH4 NAGS AKR1C4 IL13RA2 PRPF19 HCRT REV3L ALDOC CFAP77 CYP1A1 VPS28 MMP20 ABRACL ANKRD22 UCN3 BRD1 AIMP1 GART TFR2
RD3 GALNT5 TRIP6 PSMG1 LRRC15 SLIRP CRYBG2 XIRP2 KDELR2 MAP1S WDR64 CYYR1 WFDC5 POLR1D CLPP TAS2R16 WDR35 SETDB1 LARGE2 KIRREL2 EPO TPO ECEL1 LRRC10 UCHL3
SLC9B2 TRHR FMNL3 CIB2 LIN28B GNB3 NEMP2 EBPL PARP4 ZNF25 PIK3IP1 CISH THAP4 ITGA10 ZNF362 SYCE3 BICDL2 ZNF407 OBSCN TMX4 PHRF1 NKAIN2 LY96 BBS1 WNT16
CLDN23 IFI44L SLC35F2 CANX OXT CHD1L EEF2KMT C4orf33 HSPE1 PAK1IP1 PRAP1 XRRA1 ATXN7L3B LGALS12 A1BG PCSK1 NEO1 ZNF711 RGN ATOH1 CD300LD RDH12 C9orf40 USP29 DNAJC10
RPS27A PHF13 LIMK1 OIT3 LOC101929327 CCT5 SMAD5 DDX55 FAM53C DDX24 TRAPPC14 CPA4 RFC5 GLIPR2 UQCC2 IFIT1 PAPLN SLC44A2 UNC93A PRELID1 ITGAD RPL31 NEU2 ALK BLOC1S2
OR1I1 CDK5RAP3 RRM2B MAJIN TNFRSF10A AASDHPPT NSUN6 CORO2A ERN1 KLHL21 ADRA2A TYW1 ADAM30 CSAD GUCD1 MAMSTR DNAJB9 RSPH3 ZNF35 PDE6B C14orf39 SSR4 MAGOHB GPALPP1 CTXN2
KLF4 CPLANE1 URI1 TMX1 STK31 ASIC3 TEX22 ARVCF SASH3 MARS2 ATAD5 SHC2 ZSCAN20 ALPK3 TNFRSF13C DYNLRB1 TRA2B ADAM17 CLCA4 CYBB TLN2 GALR1 TDRD6 NTPCR TLL2
TMEM106C ULK3 MTX2 ZMYM5 PASK SLC37A1 IFNLR1 TSKU CPSF4 DICER1 RIPK2 RRP7A SIM1 GNAI2 TOP3A GALNS ELF1 ERG APOA5 MGAT4A PUS7 SDHA AMHR2 PITHD1 SLC13A5
TCHHL1 SLC35E3 XPC MRM2 ATE1 DEDD ANKRD9 EPM2AIP1 PROM1 COLEC11 ASCL2 RMDN2 OOEP TBC1D10C USHBP1 OTP B3GNT1 MARCO C1QTNF7 CLEC1B GDF15 EMC8 PFN4 ERCC3 FBXO17
RNASEK CPXM1 ACADSB GEMIN6 APLN PCDH8 RPP40 PNMT RNF186 ALDH1A3 BTBD7 BMPER GLG1 CD180 ESR2 RUFY2 TRAF3IP2 TBC1D8B SCN7A OTX1 SULT2B1 RPL3L SETD4 ANKRD65 PDXK
OS9 POT1 BANK1 SPX WSB1 NAPEPLD MARCHF3 ATP1B4 PACC1 STXBP4 GTPBP4 REG4 SLC1A4 NOPCHAP1 AMY2B CXCL2 DHRS9 ASB15 ZNF655 INTS3 CHD5 NPVF NEUROG3 DOCK6 PFDN5
COX19 ARMC2 EED STOX1 TGFB1 SNCAIP PRKAR1B ZBTB21 CLCN5 HAP1 USP27X PCDH17 GPR139 TRIM66 BAK1 L1CAM LOC102288414 PLOD2 RHBDL1 ZCCHC3 SLC26A5 ICAM1 PRSS41 S100A13 LSM2
SARS1 ARHGAP27 TLX2 MGAT2 PSME1 KCNH6 PLIN4 TPMT SNAPC1 RAD9B DEFB116 FAM149A POLI UBE2Z ASB7 ANAPC5 MCFD2 ISL1 EPPIN-WFDC6 SENP8 XPO1 ANKRD1 N4BP1 ARMC12 CPB2
SLC22A17 PRC1 RPL14 MARS1 NOS3 PXYLP1 PIGL MOSMO IRF8 HOXA10 HOXB1 NEU3 VTI1B MAIP1 SYT6 CDC7 NLRP9 CD163 GRAMD1A MORN4 GRTP1 CBX7 C1orf146 NADK2 HIP1R
ALX1 PRPSAP2 TNFRSF8 AP4M1 MESD RPL30 SRSF1 SRPK3 PRMT1 SPINK1 GREM1 PTH1R MAPK1IP1L PRF1 MDFI SLC26A1 ITGB6 RPP30 STARD3NL CHAF1B MAP3K14 MAPT PXK USP53 DYNC2LI1
OR8D4 PGRMC1 PLA2G1B FAP GLP1R TMEM52 EEF1G GASK1A RPL35 CAPN6 FEZF1 SLC30A10 FER1L5 TMPRSS15 CIRBP BAG2 LENG9 TMEM121 TRO CD300LB CLDN17 HGD FOXM1 SHC1 YOD1
CEBPA ZNF112 SLC15A5 ALDH1B1 GRAP SENP7 ZNF23 TENT5A ALX3 FAM221B MORC3 RIMKLB RINL TMEM126A GLT6D1 GGCX CEACAM20 RP1L1 PDS5B DNAAF9 PROKR1 TFAP2E BMP10 IL17F CD79B
SCAP CD207 GPR101 SHE TMED3 MICOS13 LMOD3 DSCAM AHCY PCNX3 SPATA24 TBPL2 ERP29 SART1 VAX1 SH3BP5L ACAP1 FCRLA GPR3 LARS2 ATG2B RPL13 POC1B CCNC TRMU
FAM229B RETREG2 CST5 KLHL36 TBXT BSDC1 DNTT GIMAP8 NRSN2 SEMA6C ART5 SNX4 TTC5 GPLD1 PLA2G3 PPP1R14C SWSAP1 USP34 RAB27B PGLS COL22A1 PPP1R3F CDH16 TM7SF3 SUFU
DACH2 MINAR2 KCNK7 TMEM175 CCT4 PRPF4 RFXANK C18ORF21 GOSR1 UBE2E3 DUS4L HERC1 FAIM TIMM29 UTP14C RXFP3 CHD8 CUTC DYNC2H1 JAML FXYD6 TCF21 TUBGCP2 XPR1 ADAMTS15
C5orf34 USP11 TRIM38 AAMP PARM1 ZAP70 PLEKHA3 RWDD3 PNMA8B MMP7 ZPBP PALM3 VPS72 ZWINT MPV17L2 SH3GL3 CDK18 MRGPRE ZFYVE16 ST7 CDR2L SPEF2 DNAJB8 GRID1 MTA2
TIMP2 ZNF846 DRC10 SHC4 SLC49A4 AGXT2 TMEM40 SERP2 ITGA8 EHHADH C16orf95 PHC3 CES3 SPN SLC28A3 FTSJ3 GTF2H2 PIERCE1 ASPM BLCAP C17orf58 NCOA3 MBD6 ECE2 LRIT2
MZF1 CTTNBP2NL RPS21 ZNF226 FAM32A NPHP3 SERPINF2 PLAAT1 ATP13A4 FASTKD1 NAA16 GALNT2 RPL27 LRFN3 GPR55 PKIA ERICH3 CALHM5 FGFRL1 CDC14B LIN9 SYF2 TYR GPX3 TXNDC17
ZBTB34 NHS FAM81B POLR2A CASTOR2 STX3 TMEM229A CYTIP SPEM2 SEC61A2 DNAJC16 RGR COL6A6 NELL1 RPL11 KDM5A MARCHF7 CAPZA1 PLAC8L1 PRG3 ADGRL3 CCDC138 KRT8 CERS4 PARD6B
SMG7 HM13 SYT5 SLC39A2 ATG16L2 SOX17 LRRC72 ONECUT1 RWDD2A CYP2J2 GPR17 HCN3 PPM1N TACR2 TP73 FIGLA

Low expression (562):
GBP6, ASCC1, SNAI3, IGFBP6, TCAF2, IER5, PSENEN, DUOXA2, PDLIM4, POP1, FHIP1A, A4GNT, EPHA2, ERF, GARIN5B, RBPJ, SPIC, SMAD3, C19orf67, OTOP1, TNFRSF25, PARP10, USB1, MRC2, MAGEB18,
POLR2H, SLC35D4, CCDC157, HLTF, PCGF3, HARBI1, ZNF770, BDKRB1, CATSPERD, F2RL3, ECRG4, CFAP251, PRR29, RGS14, RBIS, GPR18, ARMC3, B3GNT3, SNX17, MANBAL, CFL2, FBXO24, ADTRP, SKI, HK3,
PIGO, SUCNR1, CYB5D2, VNN1, FMO5, POMT1, ZMYM1, PP2D1, CTBS, FAM90A1, KYAT3, ZC3H4, CLEC12B, ALOX5AP, PDZK1IP1, AADACL4, DOCK8, NAPRT, HEPH, CCR3, POP5, SERTAD3, SYVN1, KLHL31, KCNU1,
FAM171A2, ATP6V1G3, RTL4, NETO2, TMEM60, SELENOO, OSM, STARD13, MIX23, OR4E2, PRPF8, PIBF1, LIPI, RDM1, SLC4A1, HMGCL, SF3B3, TMEM42, TNNI2, GNA13, SLC25A46, IKZF4, TAS2R14, MTPAP, ZNF22,
MAPK14, CPS1, CYP2C8, ULK1, PEX26, GGT6, WASHC5, KLHL6, CCDC121, LACTB, NUP214, UPK1B, PPP4R3B, HES2, EQTN, GPR157, ZAR1, MYO5B, CFLAR, TNFSF12, TMEM37, RPF1, LRRC56, CD2, NOBOX,
BARX1, MLLT10, PINX1, CABCOCO1, PANX3, PRDM15, ITGB4, C8B, CCDC33, RNF19A, ZBTB11, LSR, THAP1, RRAGD, WDFY2, OR11A1, HTRA1, BZW2, CD40LG, DNAI1, MLXIPL, ZNF358, OCSTAMP, FSTL3, SERPINA10,
RBMX, MTHFD1L, PTPMT1, CYP4A11, MYSM1, RASEF, S100A3, SPTY2D1, MS4A5, DPP3, JMJD6, PAQR9, AGTR1, UBQLN3, NEK3, DNA2, HSPB1, ANKRD12, PPARGC1B, NLRP12, BOP1, TMEM95, DDR2, CPA2, PRRG2,
POLR1F, CENATAC, TRIM47, HOXC13, FAM178B, TRIB2, CLN8, SLC41A2, RAB3IP, LAMTOR3, ANKLE1, SPECC1, ZDHHC3, F7, KDM7A, OR6B1, TMEM143, LRRC10B, RXFP4, ARHGEF19, ETFB, NDUFAF4, GPAM, INTS6L, PCDHAC2,
KATNIP, ACAT2, ZNF438, RAPGEF5, MLXIP, COX11, COX10, ABHD16B, TRIM33, OSR1, NRN1L, PRICKLE3, TNFSF18, PLEKHG5, SPATA3, SLC35G1, SMAD6, POP7, E2F4, IKZF5, OXA1L, C3, PADI1, MUC5B, NFKBID,
PYCR1, GK, URB1, ZWILCH, SCN11A, IL31RA, POLDIP2, GPR150, PATE2, APOA4, NT5C1A, MED26, LYSET, KCTD6, DEF6, NFATC4, ZNF559-ZNF177, SUN2, TRMT9B, NMRK2, HEMK2, WRN, TFDP2, UBR7, DMRT2,
PSD4, GNB5, SCFD2, PRMT2IP, ASGR1, OAZ3, ZNF691, TCAIM, STAB2, MYBPHL, SOAT1, AMBN, RSF1, ACTC1, MFSD8, HEPACAM2, TTLL6, PCYT1A, RAB7A, EIF1AD, ACTL7A, INHBC, STX19, AGBL1, STX6,
APOBEC2, SESN2, PIP5K1C, TRMT61A, SLCO4A1, RAMAC, ACBD7, BHLHA9, BAZ1A, IFNGR2, FAM111A, THOP1, ACKR5, NUFIP1, FPGT, PHLDA2, NUP62, TAF5L, UBAC1, NDUFA1, EPHX4, UBTD2, RPL37, LRRTM3, MTERF1,
CHST4, NME8, GGT1, TSPAN9, TTBK1, SORBS1, MECR, DUSP29, APOA2, NCOA2, WFIKKN1, RABEP2, PLSCR5, SPRY3, PSMB10, ZBTB10, TAAR2, CYP1A2, FAAP24, GLCCI1, MEX3A, CCR8, AIRE, FEM1A, TREML1,
SGMS2, MYADML2, SOCS4, FBXW7, AMZ1, TRIM35, LRRN4, PSMG2, TFAP2A, LIN28A, WNK2, SCNN1B, TTC16, MAFB, PRRG1, FCMR, UTP14A, NHP2, DLGAP2, P2RX4, CCDC166, B3GNT4, APOOL, ZBTB18, SERPIND1,
LRRC39, RAB23, ROPN1L, ITPKA, S100A14, PLAAT3, GPR143, C8A, PABPC1, PRKCI, THPO, EAF1, MAMDC2, SELENOI, DND1, TRADD, POU2F1, PODN, ZNF474, GORAB, LDLRAD3, DENND6A, EIF5B, FAF1, RUSC2,
MRRF, ZNF382, NQO2, MAN2A1, CLEC16A, CCL19, OR2V2, MFRP, LTB, MAML3, MIDEAS, MAN1C1, SSMEM1, HIF1AN, TMT1B, HAUS7, TRIM71, H1-6, THEM6, PTCHD4, APOL2, ANXA10, TMEM69, TC2N, ZSWIM8,
ABCD2, MAPK13, NOX1, DDX19A, PAIP1, MAGEA10, MIPOL1, NEIL3, BANF2, ADGRF2P, ACADVL, AOX1, MOB3B, ZNF235, POLD3, SELENOT, ABCA6, DDX25, RAB11B, TIMM21, RNF181, TEDC2, PIPOX, ABLIM2, ACSM4,
TESC, ORC1, XPOT, USP44, CYTH1, TXK, SLC36A3, IL13, UGP2, LIAT1, YEATS4, RUBCNL, MELTF, PXMP4, MAP3K13, ACTR6, ADAM18, ZFTRAF1, SSTR4, CA5A, NCAPD2, GPR183, SLAIN1, ADORA1, CPLX3,
CFAP107, BCL9L, SIGMAR1, TOMM34, MRPL24, PCCB, SF3B4, CLEC4F, RPA3, GRK1, OR51D1, DUSP12, KIF16B, GDF9, CRTAM, ZFAND5, LOC101928761, SLC46A3, METTL4, ARL6IP6, CCL3L3, CCDC93, ST3GAL6, CA5B, CHAD,
TBC1D22A, MED23, CCDC13, WHR1, C15orf61, LZTS2, DPM2, RHOD, ZNF354A, LRRC1, JARID2, TLE3, NR1D1, TMED5, SLC17A7, DESI2, CDC37, HS3ST2, MCU, GLDN, DIABLO, SLC26A4, SLC37A4, CCL25, COG4,
TIPRL, KCNE2, MTFP1, DSN1, SEPTIN12, NCF1, POLL, PWWP3B, TBP, ADGRG3, ST8SIA5, CYREN, PIN4, NAPG, ESS2, C11orf86, NTNG2, PTCD3, PHF21A, HOATZ, SETD7, DHPS, ABCA7, NKAP, GK5,
PRAM1, TMEM174, TICAM2, RASL11B, ANXA6, ACOT9, BLM, CPN1, KDM8, CCNO, CIMAP1A, ZNF174, GRHPR, SMIM7, BCL2L15, TSEN54, STMND1, IKBKB, BMS1, EHMT2, COIL, TPCN1, HS6ST1, UBE2Q1, MTHFD1,
LRBA, TUT4, PHOSPHO1, SOX30, GXYLT2, CCL13, MYOG, MTF1, APAF1, TMEM106A, CDC42BPG, POFUT4

Gene set: Paraventricular hypothalamic nucleus, descending division, lateral parvicellular part
